# lipid transporter activity

Organism: Homo sapiens
Source: Harmonizome dataset GO Molecular Function Annotations 2015
Set type: molecular function

Enables the directed movement of lipids into, out of or within a cell, or between cells. (Gene Ontology, GO_0005319)

Genes (87):
ABCA1, ABCA12, ABCA13, ABCA4, ABCA7, ABCB11, ABCD1, ABCG1, ABCG4, ABCG5, ABCG8, AKR1C4, ANO3, ANO4, ANO6, ANO7, ANO9, APOA1, APOA2, APOA5, APOB, APOC4, APOD, APOE, APOF,
APOL3, APOM, ATP10A, ATP10B, ATP10D, ATP11A, ATP11B, ATP11C, ATP8A1, ATP8A2, ATP8B1, ATP8B2, ATP8B3, ATP8B4, ATP9A, ATP9B, CERT1, CETP, CFHR4, CPTP, FABP1, FABP3, GLTP, GM2A, MFSD2A,
MTTP, NPC1, PCTP, PITPNA, PITPNC1, PITPNM1, PITPNM3, PLEKHA8, PLSCR1, PLSCR2, PLSCR3, PLSCR4, PRELID1, PRELID2, PRELID3A, PRELID3B, RBP4, RFT1, SFTPA1, SLC10A1, SLC10A2, SLC10A3, SLC10A4, SLC10A5, SLC10A6,
SLC22A9, SLC27A1, SLC27A2, SLC27A4, SLC27A5, SLCO2A1, SPNS1, SPNS2, SPNS3, STAR, STARD3, TRIAP1

Link: http://amigo.geneontology.org/amigo/term/GO:0005319
